Ovarian_Wamunyokoli06_6genes
Homo sapiens, GeneSigDB

Table 2A. Mucinous tumor markers. Differentially expressed genes (P < 0.001) unique to mucinous tumors versus serous specimens that are secreted or membrane bound (A)  genes up-regulated in mucinous LMP tumors versus OSE and cystadenomas (B)  and genes up-regulated in mucinous adenocarcinomas versus OSE and cystadenomas (C). 

Tissue: Ovarian
Study organism: Human
Platform: affy_U133Plus2
Source paper: PMID 16467078, Table2a1

Genes (6):
FAM3B, IER3, MUC13, AGR2, SLC12A2, ADD3
